Organism: Homo sapiens
Source: Harmonizome dataset GO Biological Process Annotations 2025
Set type: biological process
Association: gene-biological process associations from curated gene annotations
Measurement: association by literature curation

Genes (7):
CFTR, SLC45A2, SLC26A3, OCA2, TMEM175, CLN3, SLC26A6

Gene set: intracellular pH elevation
Any process that increases the internal pH of a cell, measured by the concentration of the hydrogen ion. (Gene Ontology, GO_0051454)
Link: http://amigo.geneontology.org/amigo/term/GO:0051454
